Kinase: BLK (BLK proto-oncogene, Src family tyrosine kinase)
Species: Homo sapiens
Database: KEA3, Cheng.PPI library
Content: binding partners compiled by Cheng and colleagues

Interacting proteins (14):
- BCAS2 (BCAS2 pre-mRNA processing factor)
- BCL2 (BCL2 apoptosis regulator)
- BCL2L1 (BCL2 like 1)
- BCR (BCR activator of RhoGEF and GTPase)
- CBL (Cbl proto-oncogene)
- CD79A (CD79a molecule)
- CD79B (CD79b molecule)
- CTR9 (CTR9 component of Paf1/RNA polymerase II complex)
- EGFR (epidermal growth factor receptor)
- ERBB2 (erb-b2 receptor tyrosine kinase 2)
- FCGR2A (Fc gamma receptor IIa)
- FCGR2B (Fc gamma receptor IIb)
- PLCG2 (phospholipase C gamma 2)
- UBE3A (ubiquitin protein ligase E3A)
